# chemorepulsion of dopaminergic neuron axon (GO:0036518)

Organism: Homo sapiens
Source: miEAA, GO Annotations indirect mature

microRNAs (21):
hsa-miR-16-1-3p, hsa-miR-4701-5p, hsa-miR-4435, hsa-miR-208b-5p, hsa-miR-124-3p, hsa-miR-7-5p, hsa-miR-3187-3p, hsa-miR-4529-5p, hsa-miR-4453, hsa-miR-7705, hsa-miR-1251-5p, hsa-miR-588, hsa-miR-4264, hsa-miR-6780a-3p, hsa-miR-4538, hsa-miR-6881-3p, hsa-miR-208a-5p, hsa-miR-1238-3p, hsa-miR-548s, hsa-miR-7111-3p, hsa-miR-4797-3p
